Organism: Mus musculus (genes given as human orthologs)
Source: Harmonizome dataset Allen Brain Atlas Adult Mouse Brain Tissue Gene Expression Profiles
Set type: tissue
Association: gene-tissue associations by differential expression of gene across tissues
Measurement: gene expression by in situ hybridization

High expression (761):
BUB1B RACK1 PCNA CCND2 H2AC4 DRAXIN ANKRD45 TMEM131L THBS4 SIX5 GPBP1L1 TPX2 C8orf58 MESP1 CXCL12 ZNF839 ARHGEF39 EZH2 RAI14 LMNB1 WDCP NASP KPNA2 ARX SLA
CTSG ALDH1B1 WNT16 GPRC5A NCAPG2 SDK2 STYXL2 NCOA3 SSBP3 AQP8 PPP1R14B TRIM40 SLC49A4 BICRA TEDC1 CCN2 LOC100506944 SLC15A4 CENPE RAB23 DAPP1 PIANP RNASEL H2AC25 NMRK2
SOX5 KIF20A TARBP2 GRIK3 ST3GAL1 CEP68 USF1 RPS19BP1 COX19 NFIB CLEC5A JPT1 IMP4 PTGER3 AKR1C3 CALHM4 MCM2 ZKSCAN1 TCF3 NUDT16 TNFRSF19 POLD1 NTAQ1 LRP4 STARD5
GBP3 ATRIP IL31RA RRM2 SNCA PHF13 PAMR1 NAB1 LACTB TP53 CEMIP2 EID1 SLC26A3 ZFR MYO3A DENND1A CTC1 GJB4 CFD KRT15 ALCAM STK10 ADAM10 TP53INP1 PRC1
ST6GAL2 PIK3CB NEDD9 PPID SEMA4B PFDN4 LOC646862 DLX2 SEC24D MCM6 MCM7 AAMP ACBD4 TOP2A ZMYND19 GAL3ST2 TRMT61A IFT140 UTP14C BAK1 SERPINE2 MORN4 RPS2 RBM12B ZWILCH
RNF186 IL4I1 CKAP2 ENTPD8 PCGF3 PTGS1 KCNJ6 UAP1 USF2 GREM2 AGTRAP TACC3 TYSND1 GRIP1 DLGAP5 OR1B1 DDX6 CLEC4A LTO1 SOX4 DCUN1D3 GNG12 NCOA5 PCSK5 GPM6A
STMN1 FLNA CSE1L EGFR MCM3 TBX2 FIGLA EIF4A1 SERTAD2 SLC30A10 CSN3 CLHC1 USP35 MAF1 POU3F4 RRM1 IST1 GPC2 HES1 CCNA2 GPR156 PIWIL2 FUT9 MMP7 ARHGAP25
TRIM21 SGIP1 CDH2 ASPM DCAF13 CDCA3 ASF1A DNMT1 THRA MAN2B1 AKNA SMC4 TMEM69 DNAAF9 CXCR4 KCTD20 DCX PCDHA12 SCP2D1 VPS51 SF3B2 CDK4 MTX2 TCP1 E2F5
SMYD3 SLC25A29 CTDSP1 RPL5 GAREM1 NCKAP1 CCDC171 CDC25C SP8 ARID3B FBXL18 NAGLU BBS1 ME3 CDC27 C18ORF21 SERPINA12 MGA GPR22 TNFRSF13C CDH13 COL6A1 WDHD1 SYT7 USP37
MXD3 HIVEP1 MED11 HAO2 LDLRAD3 GPR15 ZDHHC17 SCRT2 ELL3 CNTROB C1QTNF3 ERI1 VPS53 TMED1 GPR20 MMP17 SEPTIN12 STOX1 SH2D6 ACOT1 TMTC2 NTPCR SAPCD2 NUDT22 TSGA10
YPEL1 MMS22L FBXL2 SULF2 ZNF800 AMBP UBALD2 C2orf81 RCVRN ANKAR KAT6A SRARP PTPN21 SP2 CCN3 NFIX IGF1R HS3ST2 GRK3 ADCK5 SMARCA1 SLC26A1 OC90 MAD2L1 SHLD1
ICOS PPIL1 CDK13 PRRT3 TROAP GTF3C1 RNF183 ETS2 IVNS1ABP GPR65 PLEK TBC1D8 CFDP1 GPR3 UBE2K TMEM132A ERN1 LINS1 LDHC PODNL1 MBTPS2 LARGE2 HNRNPAB DOCK4 FOXM1
RNPEP GADD45G TOP2B OCEL1 GTSF1L PGAM5 BRF2 PTPRS KREMEN1 PRSS35 NAT10 IBTK TNFRSF14 NT5DC1 DRG1 DENND4A TAS2R31 SLC30A5 CHMP6 HAT1 MKI67 PNRC2 RPL15 ZBED5 METTL2A
KHSRP PPT1 SLC35F4 FBXW4 FAM91A1 TBR1 KDM3A WDR12 EPN2 CNGB3 SEPHS1 AFG2A SLC41A1 GRM3 SURF4 SOX11 CEP89 DCHS1 PFKP SPEM2 GPR176 GCC1 ACVR2B GTPBP4 GATC
ATP6AP2 CNOT6 PKP4 TBC1D14 KLHL10 RIPK1 GTF2H3 DKK1 MYEF2 KCNMB4 RIMS4 PLEKHA2 ARMC8 KNL1 ARMH1 PXK SBF2 RAPGEFL1 INTS14 NEUROG2 SLC1A2 MORC4 PSME4 LRCH4 CYP17A1
GNPDA2 B3GALT2 CEP192 RPP40 SERAC1 BCORL1 ARHGEF11 MFSD1 PDIA2 CDH11 FPR2 SV2A PEX7 LGALS12 NOTCH2 TMEM240 CRISP2 HMGN1 TFPI2 ELK4 TLE4 TMEM40 PTPN1 PLXNA2 CPE
RWDD2A C1orf52 CST6 SHCBP1 RAD54B PLA2G6 COG3 CDON ZBTB33 LRP2 LYZL4 TAF15 MDGA2 DSCAML1 MKRN2OS OGFRL1 FAM3C DCUN1D5 ISG20L2 STXBP2 BRD1 NFYA FBXO48 GPR6 PENK
WDR72 TMEM175 SRSF3 TMOD1 PCDHA9 UCHL3 NAAA PDE1A ACTG2 COL12A1 NIPAL3 ABCB10 UNC79 HNRNPH3 GZF1 KRT28 CERCAM CLVS1 GRK6 SMURF2 SLCO1A2 UBQLN3 CACFD1 CNIH4 NR2E1
PRRC2C CLDN18 SERINC1 PRIM1 RARRES2 CIMAP1C SCN4B MMP14 TJAP1 AK7 HSPA1L SMAD4 PLA2G4F C17orf58 TTC38 DXO U2SURP FBXO47 BMP2 PHIP SEPTIN7 CCL5 TOX TMEM139 KCNIP3
NAGS HDGFL3 CRYBG3 CHST10 DNTT TMPO PHF3 CDKL3 CDCA2 TTYH3 HNRNPU WDR19 SMARCAD1 DEDD CTDSP2 ELP5 GSTM5 SLC12A1 IMMP2L DUSP4 MAP1B ROCK2 KCNG1 UGGT2 SYF2
INPPL1 KIAA1217 STX7 LDB1 IFIT1 PMPCA CDCP1 UNC13D NDUFC2 TRANK1 FBXL5 PTPRU CTTNBP2NL CSNK1G1 RNF103 FCGR1A TAS2R13 DBI NARS2 ARHGEF7 CCDC187 TMEM74 ACTG1 ST3GAL5 PSMD2
CRYM GBGT1 SLC25A42 ADAMTS18 RINL USP34 TMED7 STK26 ZNF729 LBR GUCY1B1 TMEM126A PIK3IP1 PDAP1 HYAL4 PKN1 VAMP2 PNPLA5 KIDINS220 LRP12 RIOX1 AKAP14 SH3RF1 C11orf96 COX15
GLDC OSR2 FXYD7 PRG3 MMP21 REXO2 SGTB KIF15 SLC35F1 ACTL6A MCTP1 NFE2L3 ELF2 CHMP1B CHAC1 EVI5 BEX1 NLRP3 BMP3 QRICH1 LOC102288414 ATP1B4 CKAP2L TMEM63C SERPINB2
TCEANC CPLX3 SYT1 SMC2 PHF24 AP2S1 ZMYND11 ULK3 SEMA6C TAF9 MS4A1 COMMD4 TEX22 OSBPL11 ZSWIM6 CCDC185 WIPF2 CPSF1 ZNF496 PTK7 DSG2 HNRNPH1 FANCD2 PCDHA13 PLK4
DYNLL1 RASD2 PSMA8 CHRNA2 RTTN RASGEF1A SIGIRR SLC9B1 ZEB2 CFP MSL3 NEIL1 PNMA2 TOMM40 OR10A2 IGSF21 MLLT11 CHRNA5 GPR50 GPRIN3 SCN3A MYL4 FAM162B CCNC TIAM2
THSD7B NTRK2 EPHB6 RPL22 MFGE8 VOPP1 MED10 NDST3 LMOD3 MMP16 PDGFC CXADR GLMN VN1R4 NXPH2 SNX13 ARPC1A CDHR5 PLK2 PLPPR5 PNN C1QTNF6 BTBD7 RASAL1 RARB
SMC6 PCDHA10 PEX26 WASF3 ZMYM2 CALHM5 FMN2 GSG1L YRDC ANKRD17 FAM110B ITPK1 PLA2G1B PTP4A1 NALF1 CPD AIPL1 CIPC PTPRN2 USP50 TAS2R10 ATAT1 CYRIA NSG2 ZNF384
UNC45B ARHGAP44 CLEC1B HPCAL4 LYPD1 FAR1 ME1 NOS3 TOMM70 RTF2 PROM1 PRPF4 RHOBTB3 CACNA1D DPYSL3 UNC93A PIK3C2A TSPAN32 SSTR4 MAGEB18 EPHX2 GUF1 HFM1 AGBL3 RGS2
SLC10A1 TMEM273 TRPC4 MGAT4C TAS1R2 PCDHA11 NDFIP1 SMARCD1 PCDHA5 XPC FXYD5 SLC13A2 RBM15 LGR6 ALG10 FGF14 GTPBP2 GNAL H1-0 ZNF799 L3HYPDH BLOC1S3 GRK5 NCK2 KIAA0753
TNIP3 CSNK1A1 AP3M2 KIF4A ZNF385B PHF8 CDK5RAP3 PJVK MPP7 JUP ANO2 GLRA2 OR4N5 LANCL2 TFAP2E NSUN3 AP1M2 STK25 ACOT13 CA11 C1QTNF2 ECEL1 RTKN2 WDR4 TBC1D12
OR1Q1 DLC1 VSIG2 KRTCAP3 LSP1 CCAR1 MGME1 ABCA12 KLHL21 TAFA2 CEP112

Low expression (738):
HGSNAT, TM4SF4, GOLT1A, RNASE6, UGT2B7, PKLR, TAT, PLCE1, ERBB2, UBE2F, SPICE1, OVCH2, GRXCR1, RSRC1, BRAT1, PSMB3, YARS1, SLCO4A1, KRT16, PFDN2, ACKR4, FOXH1, CLRN1, G6PC1, NUDT5,
IZUMO3, ACADVL, IKBKB, VAMP8, CCL19, FCER1A, CLTA, SCFD2, EDA2R, PLAC1, DTNBP1, LYRM1, SACK1H, SLC41A3, ANGPT2, OR52J3, NLRP5, LIPI, GZMK, TMEM184C, GBP7, CNOT4, DCUN1D1, CASTOR2, MRPS2,
CARD9, DIABLO, MID1IP1, TTC24, FSTL3, TTC34, LIM2, PIGT, WFDC1, CAVIN2, NEMP1, PRR5, AIFM1, UBA3, TCIM, MBNL3, IFNG, POLE3, MEAF6, DGCR2, CITED1, CCDC127, PNPLA7, TGM6, CD8B,
MEOX1, SLC27A2, NDRG3, TTLL7, TSTD1, PTGIR, MOB2, ZNF175, ARHGAP30, KATNA1, RILP, RPP14, C1orf116, DUS1L, CYTL1, SEC11C, PPCS, VPS26C, SDR42E1, GCK, CRYBG1, COL22A1, CSAD, KANK2, ASAH1,
KCNE2, SAMD15, EPO, MEDAG, SYT8, SELENOO, RAB5IF, MPL, HDAC10, ACSS3, LIPN, JADE1, CD36, EMB, BPHL, SLC7A10, MLXIPL, PIGZ, MPO, MARCHF2, RABEP2, CSRNP1, UBL4B, SH2B2, HELB,
GAL3ST4, TSPAN9, TSGA10IP, FGFR4, CCKAR, FAM162A, PLSCR3, AFP, ALS2, FAT1, SDSL, DAZ2, TPD52L2, KRT34, TRAPPC3, DPH6, TMEM145, TMPRSS11D, NRG3, HNF1B, MTA3, RSPO4, GNAT3, SIRT5, AARS1,
GADD45GIP1, ADGRG3, NR1I3, SPG7, NFKBIE, SNRK, GLIS3, CBR1, TCEAL9, PGCKA1, TMEM147, TMEM97, EFHD2, SOAT2, LASP1, PLCB2, VAMP1, HOXB2, STAT1, SEC16A, PIRT, ADCYAP1, ECI1, WDR86, OPTN,
C1R, MGAT2, IPMK, NUDT12, TMT1B, POLL, ADCY10, PALM2AKAP2, GTF2A1L, LCAT, KICS2, CCDC68, APBB1, RAB17, PPP1R14D, CSRP3, SPRY1, GPATCH2, IRX4, TMEM106C, MRPL47, NSDHL, ADH7, IGFALS, ODF2,
TRAM1L1, RHBDF2, FGF1, FBXO44, HES7, WDR46, SLC23A2, ABHD11, RAB4B, MPZ, ADM, PPAT, BMP5, WDR55, FHDC1, STBD1, CADPS, GDAP1L1, TAS2R1, ARRDC1, SRMS, SIGLEC9, HPS6, OPA3, EML6,
PAM16, PRR32, SMPDL3B, ANKRD29, FAM178B, C2orf68, NAA15, E2F2, UBE2E1, IRX1, SLC41A2, LPAR3, SLCO5A1, AASDH, STOML2, FSD2, TRMT2B, ACER2, ASGR1, COX4I1, SLC52A2, PRKD1, DMRTB1, FRRS1, APOA4,
ZNF358, MOGAT2, CREB3L3, ERCC3, HS6ST1, UBIAD1, NDUFB3, DDRGK1, GAS2, FGL2, ZBTB7C, PTAFR, SPAG1, DEPTOR, IL6ST, DPH7, RNF213, PPARG, DCDC2, RASSF8, MROH1, TRAF2, EPHX1, SLC5A9, ARTN,
GPC6, TCERG1, EPHB4, SSUH2, CANT1, GADD45A, CPLANE1, PTGIS, MTF1, FMN1, EIF2S3, CCNO, GIMAP6, FLII, EARS2, CLTB, ZNF780A, TMX4, HSPB6, ADPGK, SLC29A1, ATP13A4, OTUD7B, CNBD2, ATG3,
OTOG, TIMM8A, NSRP1, IL6R, TRMO, SCN11A, ACAP1, MED31, SLC25A46, IMPA2, ETFA, ACBD7, G6PC2, MCAT, ACTL9, WDSUB1, KDM8, NAGPA, PTRH1, TSEN2, GBP4, JSRP1, RNF115, TPD52L3, APLNR,
CLDND2, TIGD5, DPYD, EPHX3, PRKAA2, HIPK4, TLCD4, CCDC92, ARRDC2, CAB39, CCDC63, CFAP52, RALGAPA1, MOS, BMP6, CCDC22, HMG20B, DCPH1, FZD9, HNRNPA2B1, PTPRCAP, SPEF2, INTS9, FRG1, ATP6V1B2,
MUC5B, CMAS, ABCB4, EDF1, PPP2R5B, ATL3, TOM1L2, HIBCH, NUP42, PDHA1, PCDHB11, RRP36, GPLD1, STC1, PLA2G5, CYP4F2, HERC6, PSKH1, MYORG, PLA2R1, CCDC13, BTBD2, ANTXR1, SINHCAF, FBN1,
IRF9, RNF185, TTC33, PGD, THUMPD2, CCDC8, LNPK, NLRP2, CFAP57, FBXL8, NOTCH4, TIMM22, COMMD5, PRELID2, ABRAXAS2, OAS1, FCRL1, UGT1A3, DES, PHOSPHO2, C5orf52, DNAJC27, MAP7D3, HLCS, SBSN,
IL1R1, SLAMF9, SLC34A2, PFN3, SDF4, IRAK1, ZNF559-ZNF177, H2BC7, PARP16, GPR151, SLC38A1, INPP1, CCR9, TRRAP, SLC26A2, PGAP6, MRPS18B, YIPF6, G0S2, EFL1, CFAP251, COL1A2, PNPLA2, CYSLTR1, UVRAG,
GLRX3, NOL3, TKFC, NUAK2, SCEL, ROMO1, LSMEM1, TMEM14C, SESN2, RGS9BP, ZSWIM8, SYCN, PIGH, BIRC7, A4GNT, TIMM17B, MBLAC2, VARS2, SYVN1, TARM1, GRSF1, RBM15B, DPPA4, HAPLN4, AGMAT,
FASLG, LRRC75B, DMC1, REEP4, RASIP1, GEMIN7, VILL, SLC3A1, LOC101928761, ARHGAP24, BLMH, RPS6KA6, CFAP74, USH1C, MAST1, ZDHHC20, XK, NAXE, TMEM38A, PLEKHA8, GKN2, LPAR5, DNAJC1, PSMD4, UEVLD,
PCMTD1, AMPD2, SAMM50, PHKB, KMT5C, HECTD2, OLIG2, RAB27A, RAB9B, DNAJC21, MYBPC2, PIPOX, PLG, SLC16A6, MRGPRF, FNDC10, EXTL2, SLC10A3, EMILIN2, TMEM160, NUDT9, CKAP5, NPBWR1, LEMD2, CFI,
NEK3, ATG2A, SLC28A2, CYTH4, DACH1, VAPB, DQX1, MCRIP2, NLRP12, HOXA5, SNRNP25, ADGRL2, RBM38, BFAR, APAF1, CASTOR1, NUDT17, ZKSCAN2, FBLN1, CCT3, TBC1D32, FERMT3, CIAO3, RHOC, BCCIP,
IDNK, SLC13A3, SLC39A14, M6PR, RIPPLY2, AKAP10, OR2B11, RTP4, SLC4A2, LIAS, CBY3, SCX, COLGALT2, CTSW, MAPKAPK2, WNT1, SLC7A6OS, SLC9D1, BNIP3, CFAP206, SMC1B, COMMD9, RCBTB1, UCP3, HAS3,
ADRA2C, UNCX, CLDN22, TICAM2, STAT4, SOX21, FNDC3A, EGFL8, PNPLA3, HES6, IKZF2, SPA17, MEPE, SNX9, MYPN, ATMIN, CUBN, HADHA, LRRN4, MLEC, ANKRD33, KRT222, MTBP, ICE2, PAK1,
HCN2, RBP2, CXCL16, HEPACAM2, MBOAT1, KIRREL1, SPTA1, PYGO2, CDYL, GRAP2, AP5Z1, MAPRE3, SLC38A7, PMM1, FAU, LPIN1, MYL2, LRRCC1, SMCR8, RCAN3, AWAT2, PIGW, SLC39A8, EPHB2, PRR29,
TRIM26, SPRR3, AP4E1, NLRC3, CYCS, AP1M1, SYNRG, ZNHIT6, CAVIN1, HR, BTBD9, BCL7B, STOML3, VWA1, LRRN4CL, ITPKB, EPHA1, HSPB1, SKIC8, LRRC8B, YWHAZ, SMG6, TRIM29, PAQR7, DCXR,
FAM199X, CMTM3, DEXI, DPF2, CABLES1, AP1S2, SLC25A20, FMOD, HHIPL2, TOR1AIP1, SIGMAR1, SUN1, TVP23A, GPN1, YIF1A, TMEM205, PI4K2A, TMEM98, AIRE, MMAA, AOX1, GNAZ, TXNRD3, MAP3K13, IFIT2,
PSMF1, VPS18, KCNJ8, SLC26A8, DUS4L, DCAF17, TGS1, NLRX1, POGLUT1, NFX1, YWHAH, TRAF3IP3, C1RL, MFAP1, TLCD3B, SSB, FBXO21, GCA, SHISAL2B, CIAPIN1, ADAMTS14, FOXB1, PLA2G2D, AJUBA, AOAH,
LRRC49, FH, NKAPL, NEU2, SYT13, GREB1, FLT3, MTHFS, E2F6, QPRT, TUBAL3, PRPF8, GGT6, POMC, UPP1, TMEM154, MEP1A, PILRB, TNK1, C2CD3, CRISP1, RAF1, TMEM45A, ATP6V1B1, TSLIG1,
ZYG11A, TSLIG3C, PCTP, LAT2, UBE2R2, ZCWPW1, GPR171, CCT5, MTOR, ABAT, IL2RB, CPLX4, STARD9, PRSS58, AMACR, GALNT17, GPR85, DHRS11, CIB3, EIF4G3, SGCG, PBLD, VTI1A, NCAM2, GJB6,
RXFP4, ZFAND4, ADSS1, PPM1J, NOL12, ABCF1, FAM168B, SCUBE2, FOXD2, CD34, ZC3H8, KIF22, RUFY1

Gene set: periventricular stratum of TTe
